Superior colliculus, motor related, intermediate gray layer, sublayer b
Mus musculus, Enrichr library Allen Brain Atlas

Set type: genes expressed above or below the brain average in a brain structure
Resource: http://www.brain-map.org/

Up-regulated or higher (301):
Aass, Abcg8, Acss1, Actn2, Adamts13, Adh4, Adra2b, Agxt2, Aldh1l1, Amtn, Ankrd44, Apln, Aqp2, Arid1b, Arsj, Atm, Avil, Axin2, B3gat3, Batf3, Bcl10, Bend6, Bnc2, Btbd16, Btn2a2,
C11ORF88, C1ORF106, C1ORF189, C20ORF96, C2ORF61, C2ORF81, C4ORF47, C9ORF9, Cachd1, Cavin4, Ccbe1, CCDC169-SOHLH2, Ccdc17, Ccdc82, Ccl25, Cd83, Cdc25c, Cdc37l1, Cdc7, Cdh19, Cdh24, Cdhr4, Cfh, Chordc1, Chrna3,
Chrna4, Clcf1, Clvs2, Cnmd, Col11a1, Col15a1, Col16a1, Colec10, Crygd, Crygn, Csf2ra, Csrp1, Cxcl5, Cygb, Cyp7b1, Cysltr2, Ddx31, Ddx4, Dnaaf19, Dnajc5g, Dpt, Dpy19l2, Dsg3, Dsg4, Dydc1,
Edil3, Efhc1, Eml2, Enkur, Epha1, Epha2, Epha8, Ephx3, Esrrb, F2rl2, Fam151b, Fcrl1, Ffar3, Fxyd3, Fzd1, Fzd6, Gata3, Gc, Gdf5, Ghrh, Gjd4, Glp1r, Glra3, Gpr160, Gpr179,
Gpr20, Gpr55, Gprc5a, Grin3a, Gstcd, Gtsf1, H2ac15, Heatr5a, Hoxb8, Hp, Hspa12b, Igbp1, Igfals, Il10, Il13ra2, Il20, Il33, Ildr1, Insc, Irag1, Irf6, Irx2, Kbtbd4, Kcna2, Kif6,
Kntc1, Krt81, Krtcap3, Krtdap, Lct, Lhfpl2, Llgl1, LOC100505767, LOC730159, Lrit1, Lrrc3b, Lrrcc1, Ltbp3, Lyg2, Lypd6b, Mab21l1, Map4k2, Mef2a, Mettl15, Mex3c, Mfsd1, Mpl, Mrc1, Ms4a3, Mthfd1,
Myo15a, Mzt1, Naglu, Nags, Nell1, Nfkb2, Nlrc5, Nlrp9b, Nova1, Nr0b1, Nrip2, Nrn1l, Ntng1, Nudt13, Odad2, Oplah, Opn1sw, Oprd1, Or14j1, OR1I1, Id3, Or2b11, Or6n1, Osbpl9, Otx2,
Ovch2, Pabir2, Papln, Pax3, Pcgf5, Pde6c, Pds5a, Pigl, Pik3r6, Pikfyve, Pitx2, Pkhd1, Pkib, Plb1, Plekhg1, Ppara, Ppie, Ppp1r27, Ppp3r2, Prc1, Prss41, Prss45, Prss57, Psd4, Ptgds,
Ptpn11, Rab11a, Rasl10a, Rbp3, Rbpms, REG1B, Retsat, Rfx6, Rfx7, Rgs8, Rhbg, Riiad1, Ripk3, Rln1, Rnase11, Rnase9, Rpl27, Rwdd3, Scrt2, Sema3f, Sema6a, Serpini2, Sla2, Slc10a2, Slc13a2,
Slc17a6, Slc22a16, Slc24a1, Slc25a29, Slc25a41, Slc25a43, Slc26a1, Slc26a5, Slc5a12, Slc67a1, Slc7a13, SLCO1B3, Slco4c1, Slfnl1, Slitrk6, Smarcd2, Snapc2, Sp1, Spag6, Spag8, Spdef, Spink1, Spo11, Spopl, Srek1,
St3gal6, Stk32b, Suclg2, Sycp3, Tanc1, TAS2R16, Tbc1d22a, Tbx22, Tcf7l2, Tdo2, Tdrd1, Tlcd2, Tm4sf1, Tmem239, Tmprss3, Tnc, Tnf, Tnfsf8, Tph1, Trim55, Trim8, Trip13, Trpm1, Tsga13, Tst,
Ttll10, Ttn, Ttpa, Tubd1, Tyrp1, Ubqlnl, Ugdh, Unc45b, Ush2a, Vamp1, Vamp5, VN1R4, Vtn, Wscd1, Wwtr1, Ybey, Zbbx, Zdhhc12, Zfp467, Zfp689, Zkscan17, ZNF205, ZNF226, ZNF606, ZNF726,
ZNF778

Down-regulated or lower (300):
Gpr45, Pex5, Creb1, MS4A6A, Aox1, P2rx3, Fam178b, Zbtb12, Ppox, Retreg1, Cpne2, C17ORF70, Smg5, Sh3bp5l, Dhrs7, Mcrs1, Tm6sf1, Fscn2, Mapkap1, Stn1, Slc35b3, Dnajb4, Fam124a, Gcc2, Hpcal1,
Anxa7, Pafah2, Pdcl, Marco, Csnk2b, Lmo7, Kif18a, Bag2, Metrnl, Arhgdia, Trmt6, Slc41a3, Txn1, Cntd1, Vat1, Trappc5, Tap2, Tbxas1, Kcnk13, Eml6, Saa1, Acads, Brpf3, Ctdspl, Cblc,
Rgs11, Bid, Fuca2, Crybb1, Cpap, Col24a1, Fdft1, Tlr8, Smtnl2, Nuf2, Ntn1, Psen1, Smarca4, Ntsr1, Il18bp, Eif4ebp3, Egln2, Nmb, Crp, Tipin, Rps12, Adgra3, Gtf2a1, Nfil3, Chrm4,
Krt23, Btla, Gask1a, Abhd2, Homer2, C1ORF85, Zdhhc13, Tbl1x, Peli3, Eif2b4, Sema3a, Zfp691, Negr1, Nme3, Col19a1, Cdo1, Manbal, Creb3l3, Rnpepl1, Dhcr7, Cdc34, Pdzk1ip1, Fam76b, Rnf40, Cry2,
Atf3, Slc35a4, Cyp26b1, Dhrs11, Phpt1, Apof, Itgb5, Armc8, Sema3e, Cisd3, L2hgdh, Nab2, Cchcr1, C1ORF116, Thop1, Yap1, Cdca2, Pla2g2c, Rps13, Cd320, Bcorl1, Larp1, Rnf139, Tead4, Erlin2,
Mrps23, Srbd1, Slc17a3, Paics, Rcc1l, Trim24, Tpp2, E2f3, Tex261, Igf2bp3, Exosc6, Cep350, Lrrc58, Cdc42ep5, Ascc2, Pth1r, Gpr176, Fbxo8, Otol1, Cd72, Xirp1, Il2rb, Pkp3, Rab22a, Fhl2,
Tex22, Slc26a8, Guca1b, B3gnt8, Rab3b, Lmo2, Tnn, Ccl2, OR11L1, Stx17, Prss23, Jmjd8, Pak6, Slamf7, Twsg1, Ptgr2, Cd8b1, Scamp4, Nphp4, Ube2a, Fgd2, Cenph, C9ORF131, Spata20, Fancg,
Crh, Cfap68, Prkci, Trim27, Nphs2, Osgin1, Ctsz, Niban1, Parn, Fgf6, Spata7, Gtf2h4, Dnaja4, Apoc2, Muc13, Pold2, Alpk2, Mep1a, Acot8, Rbm14, Fam171a2, Gtf2h2, Hpgds, Ankrd35, Ap3s2,
Nagk, Foxk2, Ybx1, Srpx, Snrnp27, Lrrc8a, Dnd1, Fam149b, Zbtb22, Kif12, Snrnp25, Zfp750, Eif4enif1, Top3b, C1qtnf7, Tmem9b, Mapre1, Pip, C3ORF38, Hivep3, Cntf, Zbp1, Lcor, Gcnt1, Plbd1,
Tspan31, Odf2l, Timd4, Lman2l, Rnf222, Dlx1, Rassf7, Nrarp, Zfp42, Msh4, Cnot1, Myoz1, Unc119b, Hspa14, Gabra6, Ndst1, Ccdc83, Nipsnap3a, Fosl2, Mrpl27, Tcta, Scnn1b, Crhr2, Usp16, Adh7,
Vps72, Dhrs1, Ssh2, Daxx, Btn1a1, F2, Nuak1, Vpreb3, Akr1b1, Rnps1, Guca1a, Top2b, Cfap263, Zdhhc4, Ppm1d, Rspo3, Cdcp2, Bcat2, Mgat2, Jaml, Ppp1r3g, Scpep1, Mbtd1, Apcs, Arf3,
Zfand5, D2hgdh, Ipo13, Art3, Fabp5, Nlrp10, Mrps12, Tmem205, Sync, Cdca7, Hps1, Zfp503, Kcne2, Dsg2, Tmub1, Tm2d2, Cxcl16, C1ORF68, Map3k11, Rhebl1, Stat5b, Ddah2, G6pc1, Arx, AKR1C3
